PMC3731808 F6
Homo sapiens, Enrichr library PFOCR Pathways 2023

Study: PMC3731808
Set type: genes read from a pathway figure of a published paper
Resource: https://pfocr.wikipathways.org/

Genes (25):
- CCND1 (cyclin D1)
- CDH1 (cadherin 1)
- CDK4 (cyclin dependent kinase 4)
- CDKN1A (cyclin dependent kinase inhibitor 1A)
- CDKN2A (cyclin dependent kinase inhibitor 2A)
- CDKN2B (cyclin dependent kinase inhibitor 2B)
- CLDN8 (claudin 8)
- DSP (desmoplakin)
- EGF (epidermal growth factor)
- EGFR (epidermal growth factor receptor)
- ERBB2 (erb-b2 receptor tyrosine kinase 2)
- EREG (epiregulin)
- FGFR3 (fibroblast growth factor receptor 3)
- HRAS (HRas proto-oncogene, GTPase)
- KRAS (KRas proto-oncogene, GTPase)
- MAP2K2 (mitogen-activated protein kinase kinase 2)
- MAPK12 (mitogen-activated protein kinase 12)
- MDM2 (MDM2 proto-oncogene)
- MMP11 (matrix metallopeptidase 11)
- MMP3 (matrix metallopeptidase 3)
- MYC (MYC proto-oncogene, bHLH transcription factor)
- NRAS (NRAS proto-oncogene, GTPase)
- RB1 (RB transcriptional corepressor 1)
- THBS1 (thrombospondin 1)
- VEGFA (vascular endothelial growth factor A)
